cAMP binding
Rattus norvegicus, Gene Ontology annotations

Binding to cAMP, the nucleotide cyclic AMP (adenosine 3',5'-cyclophosphate).

Identifier: GO:0030552
Synonyms: 3',5' cAMP binding; 3',5'-cAMP binding; adenosine 3',5'-cyclophosphate binding; cyclic AMP binding
Parent terms: is a cyclic nucleotide binding; is a adenyl ribonucleotide binding; is a anion binding
Aspect: molecular function
Evidence codes: IBA biological aspect of ancestor; IDA direct assay; IEA electronic annotation; IPI physical interaction; ISO sequence orthology; ISS sequence or structural similarity

Genes annotated directly (16):
- Cnbd2 (cyclic nucleotide binding domain containing 2): enables, IBA; ISO
- Cnga1 (cyclic nucleotide gated channel subunit alpha 1): enables, ISS; ISO
- Cngb1 (cyclic nucleotide gated channel subunit beta 1): enables, IEA; ISO
- Hcn1 (hyperpolarization-activated cyclic nucleotide-gated potassium channel 1): enables, ISS; IEA; ISO
- Nme3 (NME/NM23 nucleoside diphosphate kinase 3): enables, IEA; ISO
- Pde1c (phosphodiesterase 1C): enables, IDA PMID:7568196
- Popdc1 (popeye domain cAMP effector 1): enables, IBA; ISO
- Popdc3 (popeye domain cAMP effector 3): enables, IBA; IEA; ISO
- Prkar1a (protein kinase cAMP-dependent type I regulatory subunit alpha): enables, IDA PMID:11907174; IBA; IEA; ISO
- Prkar1b (protein kinase cAMP-dependent type I regulatory subunit beta): enables, IDA PMID:11907174; IBA; IEA
- Prkar2a (protein kinase cAMP-dependent type II regulatory subunit alpha): enables, IDA PMID:11907174; IBA
- Prkar2b (protein kinase cAMP-dependent type II regulatory subunit beta): enables, IDA PMID:11907174; IDA PMID:14625280; IBA
- Rapgef2 (Rap guanine nucleotide exchange factor 2): enables, ISS; ISO
- Rapgef3 (Rap guanine nucleotide exchange factor 3): enables, IPI with 3',5'-cyclic AMP PMID:16244178
- Rapgef4 (Rap guanine nucleotide exchange factor 4): enables, IDA PMID:9856955; ISS; IEA; ISO
- Rapgefl1 (Rap guanine nucleotide exchange factor like 1): enables, IEA

Genes annotated directly: enables, ISO (6):
Pde4d, Pde4a, Popdc2, Pde10a, Pde2a, Pde4b

Shown not to apply (1):
- Rapgef2 : enables, ISO
